GO term: adenosine 5'-(hexahydrogen pentaphosphate) catabolic process
Species: Aspergillus nidulans FGSC A4
Database: Gene Ontology annotations
Description: The chemical reactions and pathways resulting in the breakdown of adenosine 5'-(hexahydrogen pentaphosphate).
Identifier: GO:1901911
Synonyms: adenosine 5'-(hexahydrogen pentaphosphate) breakdown; adenosine 5'-(hexahydrogen pentaphosphate) catabolism; adenosine 5'-(hexahydrogen pentaphosphate) degradation
Parent terms: is a purine ribonucleotide catabolic process
Aspect: biological process
Evidence codes: IEA electronic annotation

Genes annotated directly (1):
- ANIA_06251 (polyphosphatase DDP1): involved in, IEA
